positive regulation of convergent extension involved in gastrulation (GO:1904105)
Homo sapiens, miEAA, GO Annotations indirect mature

microRNAs (6):
hsa-miR-124-3p hsa-miR-125a-5p hsa-miR-877-3p hsa-miR-185-5p hsa-miR-339-5p hsa-miR-125b-5p
